GO term: extrinsic component of postsynaptic membrane
Species: Canis lupus familiaris
Database: Gene Ontology annotations
Description: The component of the postsynaptic membrane consisting of gene products and protein complexes that are loosely bound to one of its surfaces, but not integrated into the hydrophobic region.
Identifier: GO:0098890
Parent terms: is a extrinsic component of synaptic membrane; part of postsynaptic membrane
Child terms with annotated genes: extrinsic component of postsynaptic specialization membrane (1)
Aspect: cellular component
Evidence codes: IEA electronic annotation

Genes annotated directly: is active in, IEA (6):
- C1QA (complement C1q A chain)
- C1QB (complement C1q B chain)
- C1QC (complement C1q C chain)
- CRKL (CRK like proto-oncogene, adaptor protein)
- CTNNA2 (catenin alpha 2)
- VWC2 (von Willebrand factor C domain containing 2)

Further genes annotated to more specific terms (1):
FGF22
